Mouse 337 L6b/CT ENT
Mus musculus, Enrichr library Allen Brain Atlas 10x scRNA 2021

Set type: marker genes of a cell type
Resource: https://portal.brain-map.org/

Up-regulated or higher (38):
- Arhgef3 (Rho guanine nucleotide exchange factor 3)
- Arpc3 (actin related protein 2/3 complex, subunit 3)
- Bcl2 (B cell leukemia/lymphoma 2)
- Cd164 (CD164 antigen)
- Ctxn2 (cortexin 2)
- Dcaf12l1 (DDB1 and CUL4 associated factor 12-like 1)
- Dip2a (disco interacting protein 2 homolog A)
- Epn2 (epsin 2)
- Etv6 (ets variant 6)
- Fam110b (family with sequence similarity 110, member B)
- Glra2 (glycine receptor, alpha 2 subunit)
- Gng12 (guanine nucleotide binding protein (G protein), gamma 12)
- Gtf3c1 (general transcription factor III C 1)
- Hivep1 (human immunodeficiency virus type I enhancer binding protein 1)
- Irf2bpl (interferon regulatory factor 2 binding protein-like)
- Ivns1abp (influenza virus NS1A binding protein)
- Lancl2 (LanC (bacterial lantibiotic synthetase component C)-like 2)
- Lrrtm2 (leucine rich repeat transmembrane neuronal 2)
- Mtmr9 (myotubularin related protein 9)
- Ndn (necdin, MAGE family member)
- Nhsl2 (NHS like 2)
- Nipal3 (NIPA-like domain containing 3)
- Odf2 (outer dense fiber of sperm tails 2)
- Oprm1 (opioid receptor, mu 1)
- P4ha1 (procollagen-proline, 2-oxoglutarate 4-dioxygenase (proline 4-hydroxylase), alpha 1 polypeptide)
- Pak2 (p21 (RAC1) activated kinase 2)
- Pakap (paralemmin A kinase anchor protein)
- Prkd1 (protein kinase D1)
- Prrt3 (proline-rich transmembrane protein 3)
- Sla (src-like adaptor)
- St3gal1 (ST3 beta-galactoside alpha-2,3-sialyltransferase 1)
- Syt5 (synaptotagmin V)
- Tmem50a (transmembrane protein 50A)
- Tnfrsf21 (tumor necrosis factor receptor superfamily, member 21)
- Trib2 (tribbles pseudokinase 2)
- Uri1 (URI1, prefoldin-like chaperone)
- Vopp1 (vesicular, overexpressed in cancer, prosurvival protein 1)
- Wdr1 (WD repeat domain 1)

Down-regulated or lower (7):
- Lrrtm4 (leucine rich repeat transmembrane neuronal 4)
- Sntg1 (syntrophin, gamma 1)
- Rapgef4 (Rap guanine nucleotide exchange factor (GEF) 4)
- Slc2a13 (solute carrier family 2 (facilitated glucose transporter), member 13)
- Pam (peptidylglycine alpha-amidating monooxygenase)
- Magi1 (membrane associated guanylate kinase, WW and PDZ domain containing 1)
- Kcnq5 (potassium voltage-gated channel, subfamily Q, member 5)
